# Short Bowel Syndrome

Organism: Homo sapiens
Source: Enrichr library DisGeNET
Set type: genes associated with a disease
Resource: https://www.disgenet.org

Genes (10):
- SLC15A1 (solute carrier family 15 member 1)
- NOD2 (nucleotide binding oligomerization domain containing 2)
- LEPR (leptin receptor)
- GH1 (growth hormone 1)
- SLFN12 (schlafen family member 12)
- ODC1 (ornithine decarboxylase 1)
- CYLD (CYLD lysine 63 deubiquitinase)
- INSR (insulin receptor)
- GCG (glucagon)
- LEP (leptin)
